PMC4568555 F1
Homo sapiens, Enrichr library PFOCR Pathways 2023

Study: PMC4568555
Set type: genes read from a pathway figure of a published paper
Resource: https://pfocr.wikipathways.org/

Genes (9):
BAD, BAX, BID, ERBB2, ERBB4, FAS, GRB2, MTOR, PDK1
